# TG(18:2(9Z,12Z)/18:3(9Z,12Z,15Z)/o-18:0)

Organism: Homo sapiens
Source: Harmonizome dataset HMDB Metabolites of Enzymes
Set type: metabolite
Association: protein-metabolite associations by manual literature curation
Measurement: association by literature curation

Genes (34):
- APOA1 (apolipoprotein A1)
- APOA4 (apolipoprotein A4)
- APOA5 (apolipoprotein A5)
- APOB (apolipoprotein B)
- APOC3 (apolipoprotein C3)
- APOE (apolipoprotein E)
- CD36 (CD36 molecule (CD36 blood group))
- CEL (carboxyl ester lipase)
- CES1 (carboxylesterase 1)
- CETP (cholesteryl ester transfer protein)
- CPT1A (carnitine palmitoyltransferase 1A)
- CPT1B (carnitine palmitoyltransferase 1B)
- CPT2 (carnitine palmitoyltransferase 2)
- DGAT1 (diacylglycerol O-acyltransferase 1)
- DGAT2 (diacylglycerol O-acyltransferase 2)
- LIPA (lipase A, lysosomal acid type)
- LIPC (lipase C, hepatic type)
- LIPE (lipase E, hormone sensitive type)
- LIPF (lipase F, gastric type)
- LIPG (lipase G, endothelial type)
- LPL (lipoprotein lipase)
- MGLL (monoglyceride lipase)
- MOGAT1 (monoacylglycerol O-acyltransferase 1)
- MOGAT2 (monoacylglycerol O-acyltransferase 2)
- MOGAT3 (monoacylglycerol O-acyltransferase 3)
- MTTP (microsomal triglyceride transfer protein)
- P4HB (prolyl 4-hydroxylase subunit beta)
- PLB1 (phospholipase B1)
- PNLIP (pancreatic lipase)
- PNLIPRP1 (pancreatic lipase related protein 1)
- PNLIPRP2 (pancreatic lipase related protein 2 (gene/pseudogene))
- PNPLA3 (patatin like domain 3, 1-acylglycerol-3-phosphate O-acyltransferase)
- PNPLA4 (patatin like domain 4, phospholipase and triacylglycerol lipase)
- SLC27A1 (solute carrier family 27 member 1)

Link: http://www.hmdb.ca/metabolites/HMDB52755
